# RMTs methylate histone arginines

Organism: Homo sapiens
Source: Harmonizome dataset Reactome Pathways 2014
Set type: pathway

Genes (45):
H2AC6, SMARCD2, SMARCC1, JAK2, ARID1A, PRMT1, SMARCA4, CDK4, H2AC7, RBBP7, H2AC18, H2AC14, CCND1, ARID2, H3C15, H2AZ1, SMARCA2, SMARCD3, PRMT5, COPRS, WDR5, SMARCC2, ACTL6B, SMARCB1, H2AC25,
H2AC12, WDR77, H2AB1, DNMT3A, H2AC1, CARM1, H2AC21, ARID1B, SMARCE1, SMARCD1, H4C1, PRMT7, PRMT6, H3C1, H2AX, PBRM1, H2AC20, H2AC4, ACTL6A, H2AC11

Link: http://www.reactome.org/PathwayBrowser/#/R-HSA-3214858
